Organism: Homo sapiens
Source: Human Phenotype Ontology gene annotations

Genes with this phenotype in their diseases (1):
- EPRS1 (glutamyl-prolyl-tRNA synthetase 1): leukodystrophy, hypomyelinating, 15 (OMIM:617951, 1/4)

Phenotype: Prosopagnosia
Inability to recognize faces of familiar persons.
Identifier: HP:0010528
Synonyms: Face blindness; Facial agnosia
Parent terms: is a Disturbed sensory perception
